GO term: methionine-tRNA ligase activity
Species: Candida albicans SC5314
Database: Gene Ontology annotations
Description: Catalysis of the reaction: ATP + L-methionine + tRNA(Met) = AMP + diphosphate + L-methionyl-tRNA(Met).
Identifier: GO:0004825
Synonyms: methionyl-tRNA synthetase activity
Parent terms: is a aminoacyl-tRNA ligase activity
Aspect: molecular function
Evidence codes: IBA biological aspect of ancestor; IDA direct assay; IGI genetic interaction; ISS sequence or structural similarity

Genes annotated directly (2):
- MSM1 (methionine--tRNA ligase): enables, IDA PMID:9714830; IGI PMID:9714830; ISS PMID:9714830; IBA
- MES1 (methionine--tRNA ligase): enables, ISS PMID:9714830; IBA
